Organism: Sus scrofa
Source: Gene Ontology annotations
Aspect: biological process
Evidence codes: IEA electronic annotation

Genes annotated directly (2):
- SOX9 (SRY-box transcription factor 9): involved in, IEA
- NKX3-1 (NK3 homeobox 1): involved in, IEA

Further genes annotated to more specific terms (2):
PSAP, PSAPL1

GO term: prostate gland development
The process whose specific outcome is the progression of the prostate gland over time, from its formation to the mature structure. The prostate gland is a partly muscular, partly glandular body that is situated near the base of the mammalian male urethra and secretes an alkaline viscid fluid which is a major constituent of the ejaculatory fluid.
Identifier: GO:0030850
Synonyms: prostate development
Parent terms: is a reproductive structure development; is a gland development; part of urogenital system development
Child terms with annotated genes: prostate gland morphogenesis (1); prostate gland growth (3); epithelial cell differentiation involved in prostate gland development (1); epithelial cell proliferation involved in prostate gland development (1)
